Transcription factor: Ncoa2 (nuclear receptor coactivator 2)
Organism: Mus musculus
Source: TFLink, small- and large-scale evidence (part 2 of 3)

Targets, continued:
Tsn, Pbk, Ncaph, Pnpo, Scpep1, Aqp8, Dek, Shb, Fbxo4, Rbak, Kdm4b, Sorbs3, Foxp1, Serpina3m, Gga1, Erp44, Mix23, Nedd9, R3hdm4, Ciao1, Fas, Ttyh3, Leo1, Zfp219, Gm20458,
Optn, Pde4d, Cebpg, Usf2, Chp2, Synpo, Tmem151a, Arhgap1, Macf1, Zfyve9, Rhbdd1, Jade1, Tanc1, Nr1h2, Scrib, Mapk1ip1, Dennd6a, Alb, Xrn2, Usp32, Decr1, Znfx1, Rarg, Nsmf, Ssbp3,
Ldlrap1, Rab37, Scyl1, Lmo7, Bmp1, Mark1, Zrsr2, F2, Snx13, Senp5, Ptch2, Lcp1, Dennd1b, Brd9, Klf4, Neil3, Arhgap45, Ptcd1, Antxr2, Slco1c1, Cd84, Diablo, Azgp1, Trmt10a, Pan3,
Plekhm1, Tmem116, Ccdc191, Taf1d, Ggps1, Ndrg3, Slc16a3, Stard5, Tmem268, Mrpl20, Stag2, Retreg2, Ticam1, Acvr1b, Mapda, Fbxl18, Fam78b, Fgf1, Slc16a5, Zng1, Plin5, Pygl, Ankrd37, Commd1b, Cttnbp2nl,
Ica1l, Foxred2, Ddx6, Ctxn2, Prkdc, Cpb2, Fam167a, Vapb, Vma12, Arfip1, Ddx41, Fam228b, Ufl1, Lrig2, Lima1, Matr3, Fhad1, Fggy, Egln3, Oga, Sack1b, Ptpru, Sephs2, Odad1, Srms,
H2-T23, Ltbp4, Inf2, Polr2h, Mfap1b, Nae1, Usp20, Chdh, Klf11, Zfp703, Traf6, Trim46, Lap3, Cenpc1, Nbea, Adap2, Ipo7, Zgrf1, Smarcd1, Zfp770, Kiss1, Sgpl1, Chrnb2, Abca2, Nemf,
Exoc3, Nsun6, Hadha, Mapk3, Eva1a, Dnmt1, C1ql4, Rpa1, N4bp2l2, Hcls1, Tbc1d2b, Gng10, Gm20390, Fuca1, Tusc1, Fasn, Nars1, Kpna1, Flnb, Gbp11, Amd1, Erp29, Foxj2, Angptl1, Zmynd11,
Rasal1, Rnf13, Eif4ebp2, Pbrm1, Foxp4, Slc38a7, Klf15, Nosip, Nanos1, Mogat1, Efnb2, Arf1, Nemp1, Atxn7l3, Bard1, Akr1a1, Coq2, Prkra, Tank, Cdc26, Rpl36a, Lhpp, Hnf1b, Dusp16, Dip2c,
Rasd2, Eif1ad, Tnfsf8, Bahcc1, Rnd3, Nudt18, Fam13b, Unc119, Polr1f, Syt7, Fra10ac1, Gbp5, Mapre3, Thop1, Gaa, Gsap, Asb7, Ywhah, Hnrnpa2b1, St7l, Fam120a, Ifrd1, Gripap1, Atg2a, Prpf38b,
Pacs1, Acsm3, Eogt, C4bp, Cnot9, Tmem39b, Mmadhc, Traf5, Prune1, Nadsyn1, Atp5pd, Or2d36, Grpel2, Tbce, Txndc8, Znrd2, Ptpn6, Phf21a, Mamdc4, Ppp1r12c, Cpne3, Stx2, Ptk2, Abt1, Sbsn,
Dcps, Tmem179b, Styx, Irf9, Kdm7a, Bicd2, Igfals, Relb, Arhgap19, Mdh1b, Rps15, Spon2, Ghdc, Khdc4, Tmem106a, Egr2, Adnp, Pla1a, Zscan26, Hyal2, Slc50a1, Zfp738, Map3k7, Wdr59, Ifit1bl2,
Ube2s, Atp5mc2, Ephx2, Cyld, Fam221b, Zmym6, Arpin, Ebpl, Pdk4, Mydgf, Irgm2, Cd81, Lzts1, Ces3b, Ints3, St14, Scly, Tfam, Spsb4, Psen1, Agxt, Rassf7, H2-Q4, Tcirg1, Pi4ka,
Srr, Cfap210, Nampt, Reps1, Zgpat, Zdhhc12, Pcdh12, Ncoa6, Abcf1, Pigw, Tmcc1, Cd2bp2, Arhgdia, Tada3, Samd8, Ywhae, Frs3, Elf5, Tmem106c, Iqce, Fscn1, Cdkal1, Itgb3, Strn4, Tkfc,
Elovl3, Kntc1, Cyp2c39, Ywhaq, Fam43a, Tia1, Dnajb5, Timm23, Engase, Eif1b, Flcn, Fkbp8, A730071L15Rik, Ccdc117, Zfp263, Trmt2b, Flna, Ces2a, Ibtk, Ostm1, Ugp2, Gm37988, Zyx, Cog3, Morc4,
Crkl, Fsd1l, Ube2d2a, Cyb5d2, Cyp4a32, Kansl2, Irak2, H4c1, Hexa, Wdr25, Rab21, Cuedc2, Cct4, Kdm3a, Cyp20a1, Mphosph8, Adipor2, Selenom, Slc24a3, Gbp9, Iyd, Bmp2, Cers5, Rabggtb, Hrh3,
Dclk2, Mmp24, Sae1, Hectd4, Chst15, Brca2, Pde5a, Xiap, Osr2, Mrpl46, Ighmbp2, Dnm1, Shpk, Hspa4, Atp13a3, Armc7, Ankzf1, Ypel3, Dact1, Sub1, Hspbp1, Rnf24, Fuz, Batf2, Nup133,
Pnp2, Rpl38, Zfp768, Smurf2, Ripply1, Polr2j, Gpat3, Fam13a, Tmem19, Hnrnpc, Pxn, Pmpcb, Polr1g, Tubd1, Zc3h14, Lpcat1, Dad1, Cfap126, Atg7, Bfar, Txndc11, Pkia, Cmip, Anapc4, Syde2,
Ccdc62, Sdc2, Rere, Igsf10, Cenpa, Coa5, Pisd, Psmb3, U2surp, Arvcf, Clip1, Zfp36l2, Virma, Wls, Entrep1, Clic4, Map2k5, Albfm1, Nhlrc1, Mab21l3, Myl6b, Atp6v1c2, Hspa13, Gm5468, Rnf115,
Rb1, Mov10, Mak16, Cutc, Sh3yl1, Snx14, Smim11, Men1, Unc5c, Mylk3, Tmem222, Ube2w, Rara, Zbtb12, Tmem38b, Slc22a23, Npas2, Tmf1, Mroh7, Ttc4, Cntrl, Rcc1, Plekhb1, Nudt3, Wdfy3,
Iqck, Fbxl17, Myo1b, Usp9x, Gm7008, Slc12a6, Aspdh, Kmt5a, Tspo, Hif1a, Snrpc, Rnf214, Mfsd11, Nme4, Ncoa2, Ncapg, Slc10a7, Il15ra, Gm5444, Osbp, Akap8, Arid4b, Tfe3, Cox14, Mad1l1,
Orc6, Aspa, Pclo, Acot11, Hagh, Srrm1, Ak1, Atxn7l2, Txndc16, Asl, Pon1, Ino80d, Snrpb2, Phrf1, Slc9a8, Mycl, Nudt8, Tmem11, Irgq, Rbm47, Smg1, Fbxo47, Plcxd2, Asap1, Cdnf,
Rasl2-9, Anks4b, Smarca5, Mtnd4, Atxn2, Apoo, Zfp408, Stard7, F13b, Pole4, Rbp4, Taf3, Skp1, Ssbp1, Myl4, Slc46a3, Pts, Dact2, Rpain, Mx2, Eml4, Abraxas1, Tsg101, Atp6v0a2, Nab1,
Eef1g, Txn2, Adgrv1, Mbl2, Bsg, Gpaa1, Gtf2h2, Ypel5, Nt5dc3, Ivns1abp, Vdac2, Dyrk1b, Idh1, Psme3ip1, Smim3, Dgkz, Vgf, Aph1b, Zfp808, Safb2, Ercc4, Med19, Ikbkb, Gm21738, Gm42878,
Trnt1, Tmsb4x, Zfp385b, Guk1, Slc13a4, Zdhhc3, Nudt7, Dnajb6, Ccnyl1, Rbm45, Rab34, Nsmce4a, Mrnip, Slc17a9, Izumo4, Apoa4, Gmnn, Siah2, Rpl3, Zfp160, Zfp827, Cast, Tmem205, Prkn, Cmtm6,
Wdr81, Rab27b, Rbm5, Galc, Nr1d2, Cdh2, Rpgrip1l, Rbm42, Wars1, Rnf4, Rab30, Tstd1, Arhgap36, Gale, E2f1, Mff, Vps37d, Eif3k, Otud1, Cyp2c37, 9530068E07Rik, Steap4, Ercc6, Slc47a1, Ppp4r3b,
Gtse1, Bms1, Gde1, Ube2f, Ldb1, Btg1, Rab24, Zfyve1, Cyp1a2, Pik3r2, Spata2, Rhof, Iigp1c, Galnt2, Ube2e3, Arrdc4, Cps1, Mrpl44, Rassf1, Atp23, Alkbh1, Adprh, Gm527, Wdr1, Miga2,
Slc60a2a, Purb, Morf4l2, Brd1, Slc30a1, H2ac18, Gnao1, Pcgf2, Pfdn5, Gas2, Gm10392, Upp2, Akr1d1, Golga1, Cdk2ap2, Jup, Mettl9, Timd2, Pidd1, Zyg11b, Oaz2, Ywhaz, Copg2, Tmem175, Vegfa,
Lsm5, Clic1, Htatsf1, Ccdc124, Fchsd1, Polr3c, Slc72a1, Zswim3, Trim62, Uba2, Slc22a26, Cyp3a25, Elk4, Zfyve19, Cys1, Itgb3bp, Gli2, Tmem248, Map4k3, Dvl3, Abcg8, Gtpbp6, Cenpe, Rasa2, Eif3a,
Gmeb1, Exosc2, Adamts3, Btbd19, Kcnk5, Dnaaf10, Ly6e, Eef2k, Fkrp, Usp18, Frat2, Cux2, Vps25, Coq10b, 3110070M22Rik, Vac14, Nr2c2, Rab23, Elf3, Rc3h2, Mtpn, Sipa1, Tcf25, Chkb, Mtch1,
Slc35e2, Nipsnap3b, Tom1, Fkbp5, Eif4b, Capn8, Marchf6, D130043K22Rik, Zfp846, Rnf7, Abhd10, Dnase1, Trabd2b, Mrpl55, Rabgap1l, Ap2m1, Zfp551, Apip, Setd1a, Rnf144b, Dstyk, Zfp512, Ube2g1, Cacnb4, Atp6v0d1,
Hjv, Trim3, Pgls, Bcorl1, Snai3, Apoa2, Gapvd1, Cdk5rap1, Gnb2, Ano10, Mcat, Cep250, Itgb1, Tmem220, Eml1, Ndufa10, Borcs7, Dnlz, Ilf2, Met, Tfcp2, Marchf7, Tnrc6a, Fitm2, Zbtb24,
Rpl8, Neu3, Gm49948, Gon7, Rnf144a, Sf3a1, Ubn2, Gm10401, Zdhhc18, Gpsm2, Pigr, Emc1, Dctn2, Art4, Rab12, Fryl, Pank3, Ankrd40, Aldh4a1, Fam174c, Nhlrc2, Trim24, 4933430I17Rik, Med14, Aldh6a1,
Cdh1, Ctsz, Mnd1, Asnsd1, Psmd1, Gjc2, Mrps18a, Rbks, Usp36, H1f3, Slc25a21, Yaf2, Hook2, Gba2, Spdye4b, Ogfrl1, Fbxo46, Plcb1, Golgb1, Fnbp4, Srsf1, Nherf1, Tox3, Etnppl, Ptges3l,
Snx3, Bcl2l2, Vps33b, Clp1, Dcaf17, Cyp26a1, Dbp, Grb14, Xrcc2, Zup1, Camsap2, Habp2, Ngly1, Arf2, Acbd3, Cd63, Sack1h, Npb, Arpp19, Agps, Irak1, Zfp687, Shc1, Ppp1r3e, Kifc5b,
Etf1, Ca14, Mapt, Tmem168, Zfp644, Trmo, Cited1, Dctn4, Tmem270, Micu2, Tubgcp2, Pdhb, Mn1, Kifap3, Mkrn3, Dhrs3, Lsm1, Lgmn, Desi2, Zc4h2, Cyb561d2, Hivep2, Narf, Wdhd1, Gramd4,
Rac1, Igsf11, Fgd4, H2ac13, Prkar1b, Tdrd3, Ldhd, Dync1h1, Actb, Nsmaf, Alkbh3, Slc38a9, Nsd2, Csnk1a1, Chp1, Reep5, Slc25a25, Klhdc1, Plxnd1, Galk2, Tmem260, Esam, Abcc10, Tmem242, Mocs2,
Tbc1d20, Ndufs4, Ipp, Pik3r6, Mgll, Naxe, Dpcd, Bad, Dmxl1, Dusp6, Lmln, Plin3, Copa, Colgalt1, Arel1, Septin7, Bcr, Saal1, Acaa1a, 2010109A12Rik, Arv1, Josd2, Gmcl1, Swt1, Nucb1,
Vps29, Prrg2, Stx4a, Rpl11, Apex1, Exd2, Kdm1b, Agap2, Cd2ap, Kansl1, Ccdc24, Sp4, Prkce, Bik, Map4k5, Rab18, Emsy, Gm28557, Cck, Ctdsp2, Rbm18, Afdn, Mitd1, Ddx19a, Adamtsl4,
Slc27a5, Brf2, Lypla1, Mdm2, Pld3, Caskin2, Mrpl14, Mrpl35, Gltpd2, Trpm4, Cenpb, Fdps, Tuba4a, Zfp597, Usp2, Scarb1, Fyn, Neil1, Coa3, Sult1c2, F2r, Tpd52l2, Stk24, Spc25, Zfp523,
Mif4gd, Enox2, Prdx6, Gls2, Mapk9, Dctn6, Wbp1, Rtca, Xdh, Katnbl1, Eef1akmt2, Ddx23, Rps6kb1, Jmjd8, Mettl22, Ccdc15, Zbtb35, Bbx, Plekha1, Rpl35a, Dnajc12, Slc35b1, Gosr2, Prrx1, Cobl,
Zfp646, Phf12, Gcdh, Kmo, Inpp4a, Ppat, Rad17, Timm8b, Tmem97, Zfp593, Carinh, Abcd4, Dglucy, Sqle, Rad54l2, Immp2l, Mboat7, Mcee, Ppid, Pold3, Asb4, Chmp1b2, Calm1, Ddc, Robo4,
Pzp2, Fbxl4, Nnt, Bdh1, Ikbke, Nme3, Carnmt1, Pld2, Asgr1, Clcn7, Pitpnm2, Slc41a1, Commd10, Xrcc6, Usp53, Myh9, Erbb3, Rgs9bp, Mthfd1, Stat5b, Syn3, Xxylt1, Wdfy1, Aftph, Acy3,
Stub1, Dag1, Abca5, Tfpt, Kctd13, Map4, Hnrnpab, Etv5, Ilrun, Rcan1, Il17re, Gatb, Selenoh, Agtpbp1, Gtpbp4, Mon1a, Prelid1, Nme1, Ift46, Cyth1, Thap4, Rassf8, Frg2f1, Ippk, Cgrrf1,
Nr6a1, Nudt14, Gpatch2l, Tcim, Spata6l, Atosb, Card10, Clec4g, Ppp4r3a, Ripk1, Hgfac, Polr2l, Tgtp1, Mmaa, Fah, Mro, Lpgat1, Gm2a, Myo6, Man1c1, Zfp280d, Kat6b, Sirt7, Erh, Hnrnpa1,
Slc25a20, Tlcd1, Rgs12, Castor1, Gys1, Zfp1007, Hace1, Tpra1, Tmc1, Osbpl10, Snap23, Mindy1, Ipo8, Hapln4, Nopchap1, Scrn2, Gckr, Entpd7, Plekho2, Mzt2, Iba57, Vamp1, Prmt3, Rpl41, Nedd8,
Bola1, Rptor, Serpina11, Gstt1, Wdr12, Sec31b, Phf14, Copz1, Naf1, Mapre1, Cmtm7, Pacrg, Rabl2, Nsmce3, Sec24b, Tbc1d2, Thsd1, Rnf121, Hmgb2, Cpped1, Dr1, Abcb1a, Fastk, Scg2, Cx3cl1,
Lifr, Rxrb, Arl16, Sertad2, Stab2, Tbl1x, Ociad2, Zfp384, Mthfd2l, Slf1, Map3k8, Nme6, Slc51b, Afg1l, Slbp, Hnrnph1, Taf8, Zfp871, Samhd1, Cmc1, Nt5c3, Arl5b, Anxa7, Ptrh2, Tmem127,
Trappc8, Camk2d, Mrpl3, Amy1, Slc22a1, Adgra3, Fam98c, Mrps31, Mtg1, Trim7, Polr2b, Riox2, Tmem243, Wdr44, Naa60, Cyp2c50, Pfn1, Memo1, Fhod3, Epha2, Tinf2, Tenm4, Utp3, Crem, Dusp12,
Mat2a, Shmt1, Extl1, Cyp3a13, Iscu, Hmbs, Lnpk, Pdlim7, Tex2, Aptx, Bckdha, Zfp236, Rasgrp2, Acad11, Runx1t1, Taok2, Tdg, Rab4a, Odf2l, Dnaaf1, Dyrk2, Clcc1, Ralgps2, Mtr, Zfp385a,
Slc43a2, Rpl21, Sf3b3, Krt4, Cnot1, Zfp995, Cap1, Sestd1, Unc93b1, Eri3, P2rx4, Smim19, Mup21, Mdh1, Akr1c14, Selenop, Syt12, Hnf1a, Hsd11b1, Trio, Bche, Sptssb, Plpp6, Hbp1, Igbp1,
Scp2, Cebpb, Pacsin3, Abhd6, Stx18, Fam204a, Sult1d1, Cables2, Ifi204, Kazald1, Ctdspl2, Tmem237, Cep57l1, Rmc1, Sardh, Wiz, Irs1, Gtf2f1, Tlcd3b, Ybx2, Tango2, Dcph1, Pofut2, Gpc4, Aff4,
Hdhd2, Pxmp4, G6pc3, Slc26a6, Gcat, Pim3, Rbbp8nl, Tspo2, Tpp2, Rnpep, Ipo13, Tle5, Gmppb, Yod1, Drap1, Cbfa2t2, Spart, Cep63, Txlnb, Pigp, Adprm, Senp8, Uxs1, Abl1, Rpgrip1,
Dus3l, Gmpr2, Thnsl2, Kiaa0100, Rhbg, Pfkfb4, Gatd3a, Nrep, Tspan4, Dap3, Tor1a, Hspe1, Rab7, Osgin1, Dis3l, Rwdd3, Psen2, Vkorc1, Ythdf1, Card6, Rbfox2, Serpind1, Nkd2, Usp30, Zkscan1,
Tubb2a, Mboat1, Rfx2, Habp4, Bag5, Skic2, Arhgap31, Smurf1, Atg16l2, Rnf103, Neurl3, Ttc39b, Mrpl16, Atp5mc1, Mtf1, Gprc5a, Itprid2, Shfl, Atad2, Sik1, Bbs9, Plagl2, Polr1d, Adck5, Pcsk4,
Srcap, Fbxl9, Slc25a17, Tnfaip8l1, Rnf152, Pmvk, Jag1, Mospd3, Map3k11, Cln5, Rwdd2a, Col15a1, Csrp2, Mcf2l, Elane, Lsr, Bcl7c, Odad3, Tmem165, Pxk, Yars1, Lins1, Ube2i, Rnf149, Phf2,
H2aj, Ap1b1, Arfgef1, Dcbld1, Cerkl, Mafb, Ifit1, Ces1g, Lmbrd2, Ica1, Drc8, Sumo1, Sugct, Pepd, Scarb2, Cbx8, Fam117b, Cnot6l, Mcfd2, Me2, Ark2c, Zfp809, Cyp4a12a, Gstt3, Srsf2,
Armc10, Sgsh, Dennd5b, Slc25a15, Ndufb9, Serac1, Nt5dc1, Bptf, Dcaf1, Ipo11, Cryzl2, Bod1l, Nxf1, Hsf2, Lin9, Ptch1, Kif5b, Nf1, Mmd, Gpr63, Zfp664, Mup20, Larp4b, Cldn1, Mup7,
Rhpn2, Ndufc2, Dennd3, Cd302, Appl2, H2az2, Tmem65, Tram1, Ndufb10, Tmem184c, Klhl20, Arl1, Micos13, Ctsh, Slc35a1, Eif6, Plekha5, Prkab2, Tut1, Rpl13a, Ssu72, Fbxl8, Wbp1l, Sec61a2, Csgalnact2,
Gm15217, Zfp106, Prl7a2, Qser1, Hnrnpf, Mrpl9, Tmem87b, Mapre2, Cep152, Surf4, Trabd, Acvr1, Akip1, Rtraf, Pde4a, Ttc32, Kcnh1, Cep44, Zswim7, Trim56, Cfap184, Ccdc159, Prok1, Srsf12, Ing4,
Hmg20b, Sav1, Gpank1, Rbmx, Atf2, Myo18a, Fam162a, Haus3, Plxna2, Gan, G3bp2, Vwa3b, Tmem161a, Tm4sf4, Lzts2, Pde7a, Gask1a, Alg2, Msl3l2, Rars1, Apoc1, Chac2, Lpp, Tmem191, Entr1,
Pitpnm1, Tgfbrap1, Ndrg2, Cbfb, Cert1, Ppp1r11, Dmtn, Nyap1, Inpp5e, Pde10a, Insr, Cnot10, Tnfaip3, Rmnd5b, Hhex, Mlf2, Bcl2l12, Slc25a3, Siae, Sirt1, Adam32, Polr2c, Grin1, Arf4, Snw1,
P4ha2, Pdk2, Inpp5k, Gtf3c2, Twf2, Uxt, Clec2h, Sdhc, Zfp639, Nek1, Fzd6, Snrpd1, Mtap, Ndufa7, Tmco1, Dnaaf5, Aamp, Dlat, Secisbp2, Odf2, Mtfr1l, Etnk1, Cdv3, Fkbp4, Il7,
Twsg1, Tmed1, Zdhhc21, Aimp1, Cercam, Cd300lf, Rhbdl2, Rab32, Epas1, Klhl8, Gm10642, Xylt2, Phpt1, Pak4, Parp2, Serpina3k, Naa80, Arhgef11, Hist1h2ap, Cox7c, Prkrip1, Smim20, Aox3, Esf1, Adam17,
Cd320, Crocc, Timp3, Srsf7, Zswim8, Cmas, C2cd4c, Fto, Wrn, Rcor3, Yme1l1, Mlec, Tbc1d15, Ncbp2, Lrp4, Prdm15, Sox12, Rxrg, Bcl9, Slc30a9, Slc9d1, Thap3, Ndufa12, Ogg1, Ccdc9b,
Ttc33, Gadd45b, Ppp1r37, Sema3f, Tysnd1, Med8, Vps45, Smg5, Xrcc5, Psma1, Zfp830, Rbm27, Srrd, Rraga, Slirp, Ate1, Usp28, Pcsk9, Wtap, Rap2c, Adh4, Snrpa, Tbc1d24, Pik3c2g, Retsat,
Krtcap2, Dhodh, Il1rap, Dnajc16, Elovl2, Plpp3, Kremen1, Pbx1, Eri2, Rab1a, Diaph3, Timm9, Nr1i2, Vps37c, Accs, Poll, Nqo2, Mzt1, Rflnb, Stk10, Nup54, Stxbp5, Tesmin, Esrrb, Slc7a15,
Cox18, Rad51c, Pxdc1, Mrpl32, Degs1, Pdss1, Pphln1, Hspa5, Synm, Gm29427, Eif3e, Pskh1, Pds5a, Dis3l2, Plscr2, Abitram, Cyp27a1, Stk39, Map3k12, Psd2, Slc30a4, Ppfia3, Gsdme, Sult5a1, Rnf114,
Psmd5, Hacd4, Ugt2b5, Tmem64, Pithd1, Cwf19l1, Dnmt3b, B4galt6, Selenoi, Megf9, Rnpepl1, C1qtnf5, Rffl, Elp3, Dis3, Cisd2, Slco1a1, Slc22a28, Dnajc8, Pcgf6, Tigd2, Eif4g3, Nsf, Yipf2, Gm5627,
AW146154, Glyctk, Ptpn21, Uap1l1, Ifi35, Chmp7, Acads, Dmac1, Otud6b, Rcc1l, Nol3, F9, Abi2, Slc22a4, E130114P18Rik, Lrfn5, Ubald2, Fcho2, P3h2, Tmem125, Cd24a, Klhdc8a, Optc, Slc45a4, Elovl1,
Mecr, Mcoln1, Smarcd3, Ubxn2b, Uri1, Prdx5, Foxn3, Pgbd5, Med18, Colgalt2, Lck, Adtrp, Irf2bp1, Lrp2bp, Serinc5, Nfkbil1, Chd7, Mtnd2, Serpina1d, 9130213A22Rik, Ptk6, Agap3, Atf5, Errfi1, Agl,
Zfp568, Atp2c1, Ermp1, Ccp110, Srp68, Nfkbia, Cdh24, Fezf1, Fkbp3, Atg4a, Hvcn1, Pex16, Fbxl13, Nfkbie, Amotl1, Gorasp1, Phf20l1, Kmt5c, Lbp, Creb3l1, Rnf19b, Otud5, Med4, Mlxipl, Cad,
Ran, Gins1, Rnf227, Ebag9, Echdc1, Phip, Hus1, Rorc, Noc3l, Gstm1, Blcap, Atxn2l, Necab1, Ccdc149, Ppargc1a, Vamp5, Epb41l5, Serpinb9, Agbl3, Tmem117, Zbtb9, Rnf128, Zkscan6, Bmpr1a, Arpp21,
Orc2, Stk17b, C1qbp, Myrf, Daglb, Snx10, Psmd11, Tcaim, Mill2, Stxbp5l, Ces2b, Zfp949, Cdiptos, Tmem70, Aph1c, Fam219a, Ctnnd1, Hmg20a, Slc39a3, Ptgr2, Ccl2, Il13ra1, Kmt2a, Mief2, Prpf19,
Mrpl34, Slit2, Hoga1, Ociad1, Cnep1r1, Adipoq, Gstp3, Aldob, Appl1, Cherp, Kifbp, Amigo2, St8sia3, Phospho1, Hbegf, Cdk17, Nsun2, Trappc2l, Telo2, Nfkbib, Cds2, Rcbtb2, Hnmt, Gfra1, Haus1,
Or1i2, Grk4, Mtcl2, Ttc39a, Pole, Eif5b, Slc36a1, Oit3, Sco1, Lefty1, Gucy1a1, Tmsb15l, Cdk1, Stat5a, Epn2, Zfp954, Baz2b, Ggct, Rrp1, Chadl, Plgrkt, Stk11ip, Slc11a2, Ubxn1, Nbeal2,
Tmed5, Scaf11, Ncdn, Dtx1, Zfp367, Ubl3, Eif4g1, Rida, Sh3tc1, Tk1, Stbd1, Lpin2, Ppp1r12a, Zfp39, Commd9, Cwc22, Ferry3, Bmp7, Drc10, Slc2a9, Gpbp1l1, Ppp3ca, Gse1, Pld1, Skic8,
Mllt11, Ccdc88a, Rars2, Timm50, Itpripl1, Tmem185b, Dus2, Phkg2, Get4, Trim27, Psmd14, Rasl10b, Ankrd13d, Trir, Ecd, Hivep1, Cops8, Tpst1, Scfd1, Mdk, Etnk2, Pfkp, Cars2, Stard4, Tk2,
Trmt13, Ropn1l, Tmc8, Dazap1, Bacc1, Orai1, Sh3glb1, Ambra1, Ccndbp1, Abtb3, Sumf2, Hint3, Ect2, Ncstn, Hdc, Usp19, Vmn1r4, Cul4a, Gins2, Ncaph2, Gpr45, P2rx7, Tcf7, Med9, Suds3,
Npc2, Capza2, Pgpep1, Nbl1, L3hypdh, Gm3625, Npr1, Ltbp2, Pcdhb3, Tedc1, Alg1, Csk, Coq6, Mtss2, Psmd10, Ggta1, Coro2b, Rdh16, Zfp473, Gapdh, Usp27x, Edc4, Prpf39, Dpp8, Vta1,
Ttc21b, Iffo2, Cdca7l, Tet2, Zxdc, Slc8b1, Tnfrsf14, Ankrd13a, Cyp2c68, Herc1, Jak1, Ccdc141, Ndufa3, Foxc2, Spr, Rbbp5, Pde8a, Tmem161b, Cmtr2, Rgs19, Manba, Hacd3, Xaf1, Tceanc2, Cbs,
Klhl2, Ccl25, Tmem131, Rras2, Cd83, Glipr2, Rsph3b, Gpx1, Sanbr, Dcaf4, Eif2b5, Tmem192, Mansc4, Gins3, Tob1, Snx5, Zbtb7c, Ehhadh, Ppp1r2, Bcl3, Ybx3, Reep4, Rbm22, Borcs6, Samd9l,
Cdan1, C1d, Helq, Ccs, Emc7, Abi1, Frs2, Rufy4, Kptn, Wnk1, Ldah, Sdc3, Asb3, Hdac11, Txndc9, Ifnlr1, Iqcb1, Abhd17a, Tfdp1, Epg5, Adprs, Klhl24, Serpinh1, Raly, Snx6,
Supt4a, Tsga10, Btf3l4, Msl1, Adpgk, Stap2, Myo5b, Lrp6, Sptb, Glce, Nploc4, Ahsa1, Steap3, Arl2, Rad1, Gls, Anxa4, Syvn1, Aplp2, Heatr6, Dzip3, Socs2, Mvd, Zfp451, Sec24d,
Hgsnat, Arl4a, A130057D12Rik, Snx15, Sh3gl1, Mttp, Pcyt1a, Nuak2, Nmral1, Sccpdh, Plekhm3, Nr2f6, Msto1, Nipsnap2, Pkd2, Gpn3, Smim12, Nectin2, Mpc2, Eif4h, Pcid2, Ftcd, Ppfibp2, Chfr, Rbx1,
Mapk6, Zdhhc5, Atp6v0c, Ccdc18, Itga1, Pcyox1l, Zfp414, Hmgn2, 6430548M08Rik, Nudt1, Ctsa, Ppard, Prrg3, Ppp2r3a, Foxq1, Ahi1, Tbc1d32, Atxn1l, Cul2, Fbxw5, Slc9a7, Rbm39, Kif15, Aldh1l1, Pop1,
Gopc, Fbxo38, Rpn1, Kif16b, Sirt2, Tspyl2, Lair1, Rtn3, Abce1, Nup88, Uqcrq, Rev3l, Plrg1, Rchy1, Mxra8, Csnk1d, Naa16, Hsd3b7, Rwdd2b, Bcl9l, Ddit4, Casd1, Oxsr1, Pmepa1, Pomp,
Klf5, Snx30, Itgb8, Snrnp35, Hibch, Slc38a10, Tfg, Nostrin, Unc119b, Pik3ip1, Acadsb, Lmtk2, Cyfip1, Bambi, Kbtbd4, Chchd5, Rnf169, Cdc37, Fbxo44, Pde4dip, Gm10549, Ffar2, Stard13, Mrpl36, Stard10,
Srsf11, Ppm1d, Zbtb11, Aldoa, Tmed9, Rnf19a, Bckdhb, Ublcp1, Cyfip2, Mrpl52, Zfp458, Phospho2, Ankrd10, Brsk1, Prkca, Parpbp, Btbd8, Mrps7, Mob1b, Ranbp2, Camk1d, Akt1s1, Nup210, Ms4a6d, Cfl1,
Pdcd11, Pfdn4, Smu1, Prdm11, Cox11, Dusp5, Uvssa, Tpgs2, Dbi, Echs1, Polg, Nfkb1, Tmem201, Ddhd1, Zbtb22, Naa25, Rab4b, Zranb1, Pi4kb, Zfp692, Cwc25, Rpl23, Nufip2, Usp25, Tfrc,
Zfp790, Wipi2, Ifrd2, Nr5a2, Polr3h, Fads1, Gm10762, Lmf1, Hjurp, Gsta1, AA474408, Kif11, Atg4d, Nudt17, Scamp2, Taf12, Becn1, Mgat2, Zmym4, Fads2, Ppl, Smg7, Hdhd3, Ppp1ca, Dnajb11,
Pum3, 1700056E22Rik, Capza1, Acaca, Isy1, Gm11175, Foxo6, Nelfe, Arrb2, Ttll11, Sh3bp4, Nop14, Yars2, Alg5, Grap, Mob3c, Dhdh, Rrp36, B4galt5, Ncoa1, Sp3, Shisa5, Prss36, Spint2, Sertad1,
Unc45a, Ctdsp1, Csnk2b, Inafm2, Srp19, Spp2, Txnl4b, Acacb, Helb, Cisd1, Itpa, Il1rn, Usp40, Zkscan17, Cnot3, Prrc2c, Dnase2b, Mtmr14, Gins4, Usp34, Zfp689, Kctd3, Cnot12, Uspl1, Acer2,
Angel2, Dalrd3, Spty2d1, Mmut, Gpbp1, Tet3, Sema4g, Kcmf1, Twnk, Asph, Commd4, Ift122, Rdh10, Tbl2, Pfn4, Ufd1, Ech1, Slco1a7, Mpnd, Ppp1r15b, Lrrc27, Srrm2, G6pc1, Kdm5b, Tor3a,
Arhgef5, Slc22a27, Zfp141, Ush1g, Mcts2, Lrrc61, Sigmar1, Ifi47, Fga, Casc3, Cep55, Ncapg2, Il1r1, Spdya, Syt8, Dync1li2, Adamts5, Golph3, Rnf146, Hdac6, H2-Q10, Prrc2a, Cacna2d4, Slco2a1, Cpn2,
Eef1d, Tex261, Pald1, Rmnd1, Arl8b, Brat1, Atf1, Traf7, Slc60a2b, Zfp46, Vnn3, Eif3g, Ltbp1, Exosc7, Fzd4, Mtmr7, Ebna1bp2, Zfp952, Hars1, Ino80e, Cyb5a, Mtmr12, Prodh, Styxl1, Tie1,
Skil, Mrto4, Tlcd3a, Tssc4, Alpl, Megf8, Srxn1, Ahctf1, Eif5a2, Irf2bp2, Lipg, Rsbn1, Tor1aip1, Tgfbr3, Serinc4, Wdr77, E130116L18Rik, Tmem208, Dnmt3a, Ciapin1, Apoa5, Rmdn3, Glod4, Uqcc5, Tmprss13,
Mcrip2, Fxyd3, Ttc38, Lama5, Rbbp8, Msi1, Grk6, Chd2, Cltc, Mphosph10, Stoml1, Tspan9, Mcur1, Pon2, Xkr4, Pla2g15, Esco1, Trmt112, Lgals3bp, Isg20, Dennd4a, Cdk9, Dhrs11, Otud4, Tent5d,
Pxylp1, Spink4, Prkar2b, Ormdl3, Klc1, Gin1, Calm3, Rab11fip4, Gtf2a1, Pias3, Sgsm2, Cnih3, Slc16a6, Rita1, Chchd6, Scamp3, Fam234b, Atp6v1h, Poglut2, Pole2, Ubtd2, Cd164, Irx2, Dmd, Ccdc126,
Tmem267, Ube2c, Ei24, Tmtc4, Spata20, Ptms, Hmga1, Fbxo42, Mark2, A1cf, Gpr146, Cog8, Tecpr1, Fbxw8, Supt3, Arhgef18, Cavin2, Spata33, Cdpf1, Mapk8ip3, Ppp5c, Hcar2, Nceh1, Pusl1, Atg5,
Cdc42se1, Ppp2r2d, Faxc, Hgd, Ddb2, Man2b2, St8sia1, Urad, Cd47, Nin, Cand1, Suz12, Sec61a1, Ppp1r9a, Gigyf2, Fh1, Dpy30, Cmtm8, Tmem9b, Sec23ip, Pdgfa, Urgcp, Smad1, Prdm4, Nedd4,
Gramd2a, Arap3, Zfp319, Stim1, Frmd8, Avpi1, Dcun1d1, Tmem170b, App, Zfp281, Lig3, Napb, Aadat, Cyp7a1, Mad2l2, Stk32c, Pgm2l1, Dtnb, Slc25a22, Recql5, Med10, Dnajc11, Gipc3, Ndufaf5, Parp10,
Fbxw11, Zwint, Cstf3, Ndufaf3, Pctp, Ttc23, Pgp, Slc25a44, Lratd2, Sos1, Trip10, Nkrf, Edc3, Gstz1, Pex13, Ltv1, Poc1a, Ube2d3, Ephb4, Ubr3, Mvp, Rps11, Rmnd5a, Zfp28, Gga3,
Rab3d, Pacs2, Socs3, Gm20422, Tsfm, Mfn1, Adra1b, Zfp652, Rtn1, Clpb, Poli, Lamtor1, Zfp948, Apba3, Usp4, Pik3ca, Cdca3, Tada1, Tab3, Ctla2a, Pdzd8, Cpsf1, Jmjd1c, Dennd2c, Eif4e,
Cfap97, Zfp655, Akr1b1, Cep135, Mxd4, Polr2d, Mtdh, Fermt2, Zfp579, Creb3l2, Usp21, Amacr, Malsu1, Sf1, Msn, Cdc40, Mrps24, Fam110b, Ppwd1, Vangl2, Zfp12, Gm42791, Auh, Sptssa, Lamc1,
Bzw1, Lamp1, Blvrb, Cxcl16, Scarf1, Arl5a, Ankrd2, Sh3bgrl2, Ttc14, Rnps1, Med26, Cfh, Jade3, Pck1, Rbpj, Tbxas1, Akap13, Ccdc59, Gemin5, Osbpl6, Pnpla2, Atp5me, Rala, Nipal2, Dnaaf19,
Daxx, Cib2, Hexd, Pcx, Ddias, Tmprss2, Soat2, Nuf2, Hsp90aa1, Ercc3, Pard6b, C8a, Tsc22d1, Mrfap1, Esyt1, Serpinc1, Carm1, Dtd2, Zfhx3, Gps1, Ptprj, Nus1, Srebf2, Psmc2, Clasp1,
Zdhhc20, Zfp346, Ercc6l, Mtmr6, Tmub2, Mrps23, Dnajb9, Xpnpep3, Cbr1, Dgkd, Heca, Rabgef1, Hmgb3, Camsap1, Ca5a, Pter, Pdgfc, Kbtbd7, Rexo4, Tnfaip8l3, Ccnj, Lpar6, Pcmt1, Xrcc3, Hnrnpl,
Apela, Gm26938, Gpsm1, Wdr43, Fgf9, Dusp7, Zc3h12d, Zfp142, Gphn, Slf2, Zscan20, Prkcsh, Khdrbs3, Nckipsd, Wdr90, Tns1, 4930524J08Rik, Mettl1, Mtif2, Lrrc7, Thap2, Pde9a, AU040320, Nop58, Pdcl,
Cd180, Mrpl48, Prpf8, Glb1l3, Mex3c, Zfp623, Nubpl, Bhmt, Tars2, Asic5, Zhx2, Tas1r1, Slc16a1, Atmin, Rab3il1, Prxl2a, Pcyox1, Gcc2, Fbp1, S1pr5, Tmem115, Man2b1, Klf9, Mtln, Son,
Sergef, Pgpep1l, Rab8a, Galnt18, Smarcd2, Ifih1, Pheta1, Trim36, Naa40, Synj2, Litaf, Adgrl1, Dclre1b, Tbc1d13, Josd1, Ubtd1, Decr2, Abr, Cirbp, Utp18, Plg, Acad9, Slc6a6, Slc9a4, Atpsckmt,
Spg7, Ptprk, Fuca2, Srbd1, Spindoc, Fstl3, Efhd2, Rnf216, Prrg1, Nectin1, Ercc5, Pcbp3, Epha7, Chst12, Gpt, Got2, Gpatch1, Kdm4c, Gnai3, Ssh3, Nup214, Eif2ak3, Fcsk, Kdm2b, Lsm2,
Palmd, Vps13d, Ppp1r10, Arf6, Mdh2, Map3k6, Zbtb5, Atp5f1a, Lims1, Rps6ka5, Bnip2, Rnasel, Sprr2j-ps, Gatad1, Noc2l, Rdx, Tigd5, Rpl32, Taf6, Zbtb14, Rps3, Cinp, Arpc4, Fem1b, Gdpd5,
Slc25a47, Mtres1, Isoc1, Syne2, Dnhd1, Unc5b, Tssk6, A330017A19Rik, Fetub, Nsmce2, Chpt1, Rufy3, Pnrc2, Plekha8, A930002H24Rik, Stxbp3, Mkln1, Zfp90, Ihh, Mgat4a, Spry4, Dipk2a, Rab20, Lctl, Tmem266,
Sipa1l1, Crip2, Trim65, Ubac2, Lgr4, Insc, Cntd1, Adgrb3, Gapdhrt, Map4k2, Naa38, Serpini1, Tsen54, Vamp4, Kctd18, Pcdh1, Qars1, Traf2, Tirap, AA986860, Tubb6, Brf1, Agpat3, B3galnt2, Fam53b,
Rprd1b, Lats1, Gm20441, Ccnl1, Wdfy2, Pcbd1, Mrpl39, Trim21, Lman2, Mrpl57, Mfhas1, Dus4l, Cd274, Hacd2, Enho, Ifngr1, Mtco2, Sin3b, Timm13, Septin9, Ubp1, Specc1, D630045J12Rik, Atp5f1c, Cldn34c1,
Smc1a, Znrf2, S100pbp, Ccl7, Lonp1, Trmt61a, Med24, Mafg, Cul4b, Gm43302, Unk, Rerg, Slc39a13, Pum2, Kif14, 1500011B03Rik, Fnip1, Zfp708, Serinc1, Thap12, Slc10a5, Acbd7, Klkb1, Eeig1, Brpf3,
Proser2, Pten, Ctcf, Ncapd2, Slco1b2, Hdgf, Tmx2, Nmt1, Uprt, Prps1l3, Nfib, B4gat1, Mansc1, Lysmd1, Ier3ip1, Timeless, Cdc25a, Prxl2c, Ip6k2, Commd3, Smim1, Smad4, Lsm10, Lsm14a, Phf13,
P4ha1, Nfx1, F12, Clasrp, Smc6, Nup85, Cwf19l2, Adamtsl2, Pid1, Smyd2, H2-Q7, Oasl1, Cpd, Mfn2, Syne3, Jak3, Tgif1, Igfl3, Ubxn4, Lmbrd1, Itgb5, Chka, Fkbp9, Adamts14, Atp6v1g2
